GO term: phosphatidylinositol-3,4,5-trisphosphate 5-phosphatase activity
Species: Dictyostelium discoideum
Database: Gene Ontology annotations
Description: 1,2-diacyl-sn-glycero-3-phospho-(1D-myo-inositol-3,4,5-trisphosphate) + H2O = 1,2-diacyl-sn-glycero-3-phospho-(1D-myo-inositol-3,4-bisphosphate) + phosphate.
Identifier: GO:0034485
Parent terms: is a phosphatidylinositol trisphosphate phosphatase activity; is a phosphatidylinositol phosphate 5-phosphatase activity
Aspect: molecular function
Evidence codes: IBA biological aspect of ancestor; IDA direct assay; IEA electronic annotation

Genes annotated directly (4):
- Dd5P1 (inositol 5-phosphatase): enables, IEA
- Dd5P4 (RhoGAP domain-containing protein): enables, IDA PMID:12464622; IBA
- Dd5P2 (inositol 5-phosphatase): enables, IDA PMID:12464622; IBA
- pten (3-phosphatidylinositol 3-phosphatase): enables, IDA PMID:14764604
